Pathway: Betaine Metabolism
Species: Rattus norvegicus
Database: SMPDB, Enrichment Map gene sets
Identifier: SMP0000123
Note: members projected from human orthologs

Genes (6):
- Bhmt (betaine-homocysteine S-methyltransferase)
- Ahcy (adenosylhomocysteinase)
- Mat2a (methionine adenosyltransferase 2A)
- Chdh (choline dehydrogenase)
- Mtr (5-methyltetrahydrofolate-homocysteine methyltransferase)
- Aldh7a1 (aldehyde dehydrogenase 7 family, member A1)
